Organism: Homo sapiens
Source: miEAA, GO Annotations indirect mature

microRNAs (2):
hsa-miR-15b-5p, hsa-miR-320a-3p

microRNA set: smooth muscle hypertrophy (GO:0014895)
